Organism: Homo sapiens
Source: miEAA, miRPathDB GO Biological process mature

microRNAs (4):
- hsa-miR-27b-3p
- hsa-miR-146a-5p
- hsa-miR-23b-3p
- hsa-miR-363-3p

microRNA set: pro-B cell differentiation
